Set: Epithelial Cell Uterus Human
Species: Homo sapiens
Database: Enrichr library CellMarker 2024
Set type: marker genes of a cell type
Resource: http://bio-bigdata.hrbmu.edu.cn/CellMarker/

Genes (14):
CDH1, CDKN2A, CEACAM1, CLDN3, CRABP2, EPCAM, FOLR1, LAMC2, LY6D, OCLN, SELENOP, TOP2A, TP63, UBE2C
